Abnormal platelet function
Homo sapiens, DisGeNET, all sources

UMLS: C0855740
Class: Finding

Score 0.1 to 0.3 (21):
BRAF GATA1 GNAS KRAS MYH9 NRAS PTPN11 RAF1 RASA2 RIT1 RRAS SOS1 SOS2 WAS WIPF1 LZTR1 MRAS KAT6B ARID1B A2ML1 SAMD9L
